Compound: E-4031
Species: Homo sapiens
Database: DSigDB
Evidence: ChEMBL activity

Targets (2):
- CYP2C19 (cytochrome P450 family 2 subfamily C member 19): AC50 7943.28 nM; Potency 7943.3 nM
- CYP2D6 (cytochrome P450 family 2 subfamily D member 6 (gene/pseudogene)): AC50 1995.26 nM; Potency 1995.3 nM
